PD233089
Homo sapiens, Probes & Drugs

Targets (7):
- ALDH1A1 (aldehyde dehydrogenase 1 family member A1): biochemical pActivity 4.45
- FFP: biochemical pActivity 4.45
- HPGD (15-hydroxyprostaglandin dehydrogenase): biochemical pActivity 5.3
- MAPT (microtubule associated protein tau): biochemical pActivity 4.55
- POLB (DNA polymerase beta): biochemical pActivity 4.8
- RORC (RAR related orphan receptor C): biochemical pActivity 5.15
- TGR: biochemical pActivity 4.3
